Gene list: PMC10290283-biol-2022-0622-sm3.pdf-103-GPBP1 GPBP1
Species: Homo sapiens
Database: Enrichr library Rummagene transcription factors
Study: PMC10290283
Set type: gene sets mined from supplementary tables of open-access papers
Resource: https://rummagene.com/

Genes (37):
- NUP62 (nucleoporin 62)
- HADHA (hydroxyacyl-CoA dehydrogenase trifunctional multienzyme complex subunit alpha)
- ZNRF2 (zinc and ring finger 2)
- PRR3 (proline rich 3)
- JAK3 (Janus kinase 3)
- TRIB2 (tribbles pseudokinase 2)
- GMPR2 (guanosine monophosphate reductase 2)
- ACACB (acetyl-CoA carboxylase beta)
- VILL (villin like)
- TST (thiosulfate sulfurtransferase)
- EFNB2 (ephrin B2)
- PLAUR (plasminogen activator, urokinase receptor)
- SMG8 (SMG8 nonsense mediated mRNA decay factor)
- MOG (myelin oligodendrocyte glycoprotein)
- COL27A1 (collagen type XXVII alpha 1 chain)
- GPM6B (glycoprotein M6B)
- MBNL3 (muscleblind like splicing regulator 3)
- PEX11G (peroxisomal biogenesis factor 11 gamma)
- CHST7 (carbohydrate sulfotransferase 7)
- POLR2G (RNA polymerase II subunit G)
- SELENOI (selenoprotein I)
- LRP4 (LDL receptor related protein 4)
- RPL10A (ribosomal protein L10a)
- CD84 (CD84 molecule)
- GPC2 (glypican 2)
- CRLF3 (cytokine receptor like factor 3)
- GTF2H3 (general transcription factor IIH subunit 3)
- HIBADH (3-hydroxyisobutyrate dehydrogenase)
- TMEM232 (transmembrane protein 232)
- SPSB3 (splA/ryanodine receptor domain and SOCS box containing 3)
- BCL2L14 (BCL2 like 14)
- PDCD7 (programmed cell death 7)
- RAB34 (RAB34, member RAS oncogene family)
- PCDHA4 (protocadherin alpha 4)
- NUDT21 (nudix hydrolase 21)
- SEZ6L2 (seizure related 6 homolog like 2)
- PRKAB2 (protein kinase AMP-activated non-catalytic subunit beta 2)
